Organism: Sus scrofa
Source: Gene Ontology annotations
Aspect: biological process
Evidence codes: IBA biological aspect of ancestor; IEA electronic annotation; ISS sequence or structural similarity

Genes annotated directly (8):
- CATIP (ciliogenesis associated TTC17 interacting protein): involved in, IBA; IEA
- AIF1 (allograft inflammatory factor 1): involved in, ISS
- DIAPH3 (diaphanous related formin 3): involved in, IBA; IEA
- VIL1 (villin 1): involved in, IEA; ISS
- ARPC2 (actin related protein 2/3 complex subunit 2): involved in, IEA; IBA
- GSN (gelsolin): involved in, ISS
- MSRB1 (methionine sulfoxide reductase B1): involved in, IEA; ISS
- TTC17 (tetratricopeptide repeat domain 17): involved in, IBA; IEA

Genes annotated directly: involved in, IEA (4):
LMOD2, MICALL2, MSRB2, WAS

Genes annotated directly: involved in, IBA (6):
A0A8D0NJI6 DIAPH1 DIAPH2 FAM3D FHDC1 WASHC3

GO term: actin filament polymerization
Assembly of actin filaments by the addition of actin monomers to a filament.
Identifier: GO:0030041
Synonyms: actin polymerization
Parent terms: is a actin polymerization or depolymerization; is a protein polymerization
